# early-onset dystonia and/or spastic paraplegia

Organism: Drosophila melanogaster
Source: Alliance of Genome Resources disease annotations
Evidence codes: IEA electronic annotation

A dystonia characterized by variable onset of dystonia, spasticity, or both that has material basis in heterozygous mutation in the ATP5MC3 gene on chromosome 2q31.1.

Associated genes (1):
- ATPsynC (ATP synthase, subunit C): implicated, CEA (M{UAS-ATPsynC.N102E}unspecified) PMID:34636445; CEA (M{UAS-ATPsynC.N102K}unspecified) PMID:34636445 | implicated via orthology, IEA based on ATP5MC3 (Hsa)

Identifier: DOID:0070445
Synonyms: ATP5G3-ASSOCIATED DISORDER; DYTSPG
Parent terms: is a autosomal dominant disease; is a hereditary spastic paraplegia; is a dystonia
